# decreased trabecular bone thickness

Organism: Rattus norvegicus
Source: Rat Genome Database, Mammalian Phenotype annotations

thinner than normal bone with a lattice-like or spongy structure

Genes whose perturbation gives this phenotype (1):
- Lrp5 (LDL receptor related protein 5): PMID:32833527

Identifier: MP:0009346
Synonyms: decreased cancellous bone thickness; decreased spongy bone thickness; decreased spongy spongiosa thickness; decreased spongy substance thickness; decreased substantia trabecularis thickness; reduced cancellous bone thickness
Parent terms: is a abnormal trabecular bone thickness
